Organism: Homo sapiens
Source: Harmonizome dataset DisGeNET Gene-Disease Associations
Set type: disease
Association: gene-disease associations curated from genetic association studies
Measurement: genetic association by data aggregation from genome-wide association and other genetic association studies

Genes (51):
- CD46 (CD46 molecule)
- IL17A (interleukin 17A)
- LAMC2 (laminin subunit gamma 2)
- PER2 (period circadian regulator 2)
- SFTPD (surfactant protein D)
- TLR4 (toll like receptor 4)
- NFKBIA (NFKB inhibitor alpha)
- TLR2 (toll like receptor 2)
- FAS (Fas cell surface death receptor)
- IL4 (interleukin 4)
- LEP (leptin)
- NOS2 (nitric oxide synthase 2)
- MYD88 (MYD88 innate immune signal transduction adaptor)
- IL1B (interleukin 1 beta)
- IL1R1 (interleukin 1 receptor type 1)
- TLR3 (toll like receptor 3)
- MEFV (MEFV innate immunity regulator, pyrin)
- NLRP3 (NLR family pyrin domain containing 3)
- IKBKG (inhibitor of nuclear factor kappa B kinase regulatory subunit gamma)
- SERPINB6 (serpin family B member 6)
- CSF2 (colony stimulating factor 2)
- SORBS1 (sorbin and SH3 domain containing 1)
- CGA (glycoprotein hormones, alpha polypeptide)
- CRP (C-reactive protein)
- FCN2 (ficolin 2)
- BRD4 (bromodomain containing 4)
- SUMF2 (sulfatase modifying factor 2)
- ICAM1 (intercellular adhesion molecule 1)
- SFTPA1 (surfactant protein A1)
- CCL2 (C-C motif chemokine ligand 2)
- GPT (glutamic--pyruvic transaminase)
- HACD1 (3-hydroxyacyl-CoA dehydratase 1)
- CAP1 (cyclase associated actin cytoskeleton regulatory protein 1)
- MBL2 (mannose binding lectin 2)
- FLT3LG (fms related receptor tyrosine kinase 3 ligand)
- PTAFR (platelet activating factor receptor)
- NFKBIE (NFKB inhibitor epsilon)
- TONSL (tonsoku like, DNA repair protein)
- LNPEP (leucyl and cystinyl aminopeptidase)
- INSRR (insulin receptor related receptor)
- SFTPB (surfactant protein B)
- IL1RN (interleukin 1 receptor antagonist)
- NFKBIZ (NFKB inhibitor zeta)
- SFTPA2 (surfactant protein A2)
- CFH (complement factor H)
- NFKBIB (NFKB inhibitor beta)
- IRAK4 (interleukin 1 receptor associated kinase 4)
- ITGAE (integrin subunit alpha E)
- SELPLG (selectin P ligand)
- CCL5 (C-C motif chemokine ligand 5)
- IL6 (interleukin 6)

Gene set: Invasive Streptococcus Pneumoniae Disease
Link: https://www.disgenet.org/browser/0/1/0/C1320214
